GO term: positive regulation of cell migration
Species: Canis lupus familiaris
Database: Gene Ontology annotations
Description: Any process that activates or increases the frequency, rate or extent of cell migration.
Identifier: GO:0030335
Synonyms: up regulation of cell migration; up-regulation of cell migration; upregulation of cell migration
Parent terms: is a regulation of cell migration; is a positive regulation of cell motility
Regulates: positively regulates cell migration
Child terms with annotated genes: positive regulation of leukocyte migration (79); positive regulation of endothelial cell migration (50); positive regulation of epithelial cell migration (25); positive regulation of fibroblast migration (5); positive regulation of smooth muscle cell migration (9); positive regulation of trophoblast cell migration (3); positive regulation of wound healing, spreading of epidermal cells (4); positive regulation of glial cell migration (4); positive regulation of substrate-dependent cell migration, cell attachment to substrate (1); positive regulation of cell chemotaxis to fibroblast growth factor (1); positive regulation of cardiac neural crest cell migration involved in outflow tract morphogenesis (3); positive regulation of mesenchymal stem cell migration (1); positive regulation of hematopoietic stem cell migration (2); positive regulation of metanephric mesenchymal cell migration (2); positive regulation of neuron migration (10)
Aspect: biological process
Evidence codes: IBA biological aspect of ancestor; IEA electronic annotation; ISS sequence or structural similarity

Genes annotated directly (11):
- FGF1 (fibroblast growth factor 1): involved in, IEA; ISS
- TGFB1 (transforming growth factor beta 1): involved in, IEA; ISS
- PDGFRB (platelet derived growth factor receptor beta): involved in, IEA; ISS
- PODXL (podocalyxin like): involved in, ISS
- MYOC (myocilin): involved in, ISS; IEA
- CCL5 (C-C motif chemokine ligand 5): involved in, IEA; IBA
- PDPN (podoplanin): involved in, ISS
- CCL3 (chemokine (C-C motif) ligand 3): involved in, IBA; IEA; ISS
- CXCL16 (C-X-C motif chemokine ligand 16): involved in, IEA; IBA
- CCL25 (C-C motif chemokine ligand 25): involved in, IEA; IBA
- A0A8I3N0Q9: involved in, IBA

Genes annotated directly: involved in, IEA (117):
HGF, EDN1, ELP5, F2R, CTSH, TWIST1, GRB7, EZH2, NRP1, ITGB3, PDGFB, EGFR, SMIM22, GPER1, PIK3CD, TRIP6, ATM, FZD4, CCR1, SPHK1, CCL1, ITGAV, BMP4, RAB40B, NEDD9,
IGSF8, XBP1, EPHA2, LAMC2, CDH13, CLDN3, CEP43, FAM107A, MYLK, AIF1, CLDN1, SEMA4D, HAS2, SNAI2, PECAM1, ELP6, MGAT5, SMO, FERMT3, LEF1, SEMA4G, NTF3, MMP14, CAV1, SUN2,
AGER, DDRGK1, MAZ, SEMA4F, LGR6, EGF, ELP3, TRIM32, TWIST2, STX4, STAT3, SH3RF2, CPNE3, ARHGEF39, VEGFC, CCL16, CDH5, ANGPTL3, CXCL12, EPHB2, ADRA2A, HBEGF, THBS1, RIPOR1, HSPA5,
NOTCH1, WNT5B, NTRK3, CCAR1, FER, F2RL1, MIEN1, COL1A1, ACVR1, RHOC, VIL1, CARMIL1, CCL21, IL1B, CCL14, HRAS, VSIR, MYADM, DAPK3, SEMA6C, P2RX4, PINK1, SNAI1, CSF1, EPHA4,
FGR, RHOD, PDCD10, EPHA1, FERMT2, PPP3CA, CX3CL1, SACK1H, SOD2, ADAM10, MMP7, CCL13, LRRC15, PDGFRA, KDR, SEMA6A, RAP2A

Genes annotated directly: involved in, IBA; IEA (37):
CCL19, CCL2, CCL22, CCL23, CCL24, CCL26, CCL4, CCL7, CCL8, CCN1, CSF1R, FAM110C, FAM89B, FLT1, FLT4, KIT, LOC480601, PDGFA, PDGFC, PDGFD, PLET1, PTK2B, SEMA3A, SEMA3B, SEMA3C,
SEMA3D, SEMA3E, SEMA3F, SEMA3G, SEMA4A, SEMA4B, SEMA4C, SEMA5A, SEMA5B, SEMA6B, SEMA6D, SEMA7A

Further genes annotated to more specific terms (146):
- A0A8I3Q4R3
- A0A8I3S9C7
- AAMP (angio associated migratory cell protein)
- ABL1 (ABL proto-oncogene 1, non-receptor tyrosine kinase)
- ACVR1B (activin A receptor type 1B)
- ADAM8 (ADAM metallopeptidase domain 8)
- ADAMTS1 (ADAM metallopeptidase with thrombospondin type 1 motif 1)
- AGO2 (argonaute RISC catalytic component 2)
- AGT (angiotensinogen)
- AKIRIN1 (akirin 1)
- AKT3 (AKT serine/threonine kinase 3)
- ANGPT1 (angiopoietin 1)
- ANGPT4 (angiopoietin 4)
- ANXA1 (annexin A1)
- ANXA3 (annexin A3)
- ARHGEF2 (Rho/Rac guanine nucleotide exchange factor 2)
- ASCL2 (achaete-scute family bHLH transcription factor 2)
- ATOH8 (atonal bHLH transcription factor 8)
- BMP7 (bone morphogenetic protein 7)
- BMPR2 (bone morphogenetic protein receptor type 2)
- C3AR1 (complement C3a receptor 1)
- C5AR1 (complement C5a receptor 1)
- CALR (calreticulin)
- CAMK1D (calcium/calmodulin dependent protein kinase ID)
- CCR2 (C-C motif chemokine receptor 2)
- CCR6 (C-C motif chemokine receptor 6)
- CCR7 (C-C motif chemokine receptor 7)
- CD99 (CD99 molecule)
- CMKLR1 (chemerin chemokine-like receptor 1)
- CREB3 (cAMP responsive element binding protein 3)
- CRKL (CRK like proto-oncogene, adaptor protein)
- CX3CR1 (C-X3-C motif chemokine receptor 1)
- CXCL10 (C-X-C motif chemokine ligand 10)
- CXCL13 (C-X-C motif chemokine ligand 13)
- CXCL17 (C-X-C motif chemokine ligand 17)
- DAB2IP (DAB2 interacting protein)
- DAPK2 (death associated protein kinase 2)
- DDR2 (discoidin domain receptor tyrosine kinase 2)
- DEFB124 (defensin beta 124)
- DMTN (dematin actin binding protein)
- DOCK4 (dedicator of cytokinesis 4)
- DOCK5 (dedicator of cytokinesis 5)
- DOCK7 (dedicator of cytokinesis 7)
- DOCK8 (dedicator of cytokinesis 8)
- EPB41L4B (erythrocyte membrane protein band 4.1 like 4B)
- FADD (Fas associated via death domain)
- FBXO5 (F-box protein 5)
- FERMT1 (FERM domain containing kindlin 1)
- FGF10 (fibroblast growth factor 10)
- FGF16 (fibroblast growth factor 16)
- FGFBP1 (fibroblast growth factor binding protein 1)
- FN1 (fibronectin 1)
- FOXC2 (forkhead box C2)
- FPR2 (formyl peptide receptor 2)
- FUT4 (fucosyltransferase 4)
- GAS6 (growth arrest specific 6)
- GATA2 (GATA binding protein 2)
- GATA3 (GATA binding protein 3)
- GNG2 (G protein subunit gamma 2)
- GPLD1 (glycosylphosphatidylinositol specific phospholipase D1)
- GREM1 (gremlin 1, DAN family BMP antagonist)
- HDAC6 (histone deacetylase 6)
- HIF1A (hypoxia inducible factor 1 subunit alpha)
- HMGB1 (high mobility group box 1)
- HMOX1 (heme oxygenase 1)
- IFNG (interferon gamma)
- IL12A (interleukin 12A)
- IL23A (interleukin 23 subunit alpha)
- ITGB1BP1 (integrin subunit beta 1 binding protein 1)
- JAM2 (junctional adhesion molecule 2)
- KIF20B (kinesin family member 20B)
- LGALS3 (galectin 3)
- LGMN (legumain)
- LOC119868795 (CD99 antigen-like)
- LYVE1 (lymphatic vessel endothelial hyaluronan receptor 1)
- MADCAM1 (mucosal vascular addressin cell adhesion molecule 1)
- MCU (mitochondrial calcium uniporter)
- MET (MET proto-oncogene, receptor tyrosine kinase)
- MIA3 (MIA SH3 domain ER export factor 3)
- MMP9 (matrix metallopeptidase 9)
- MOSPD2 (motile sperm domain containing 2)
- MSTN (myostatin)
- MTOR (mechanistic target of rapamycin kinase)
- NIPBL (NIPBL cohesin loading factor)
- NR4A3 (nuclear receptor subfamily 4 group A member 3)
- NSMF (NMDA receptor synaptonuclear signaling and neuronal migration factor)
- OXSR1 (oxidative stress responsive kinase 1)
- P4HB (prolyl 4-hydroxylase subunit beta)
- PATJ (PATJ crumbs cell polarity complex component)
- PDPK1 (3-phosphoinositide dependent protein kinase 1)
- PGF (placental growth factor)
- PIK3C2A (phosphatidylinositol-4-phosphate 3-kinase catalytic subunit type 2 alpha)
- PIK3CB (phosphatidylinositol-4,5-bisphosphate 3-kinase catalytic subunit beta)
- PIK3CG (phosphatidylinositol-4,5-bisphosphate 3-kinase catalytic subunit gamma)
- PLAA (phospholipase A2 activating protein)
- PLCG1 (phospholipase C gamma 1)
- PLCG2 (phospholipase C gamma 2)
- PLPP3 (phospholipid phosphatase 3)
- PLVAP (plasmalemma vesicle associated protein)
- PRKCE (protein kinase C epsilon)
- PRKD2 (protein kinase D2)
- PTPRC (protein tyrosine phosphatase receptor type C)
- PYCARD (PYD and CARD domain containing)
- RAB11A (RAB11A, member RAS oncogene family)
- RAB25 (RAB25, member RAS oncogene family)
- RAC2 (Rac family small GTPase 2)
- RAPGEF2 (Rap guanine nucleotide exchange factor 2)
- RARRES2 (retinoic acid receptor responder 2)
- RHOA (ras homolog family member A)
- RHOB (ras homolog family member B)
- RHOJ (ras homolog family member J)
- RREB1 (ras responsive element binding protein 1)
- RTN4 (reticulon 4)
- S100A14 (S100 calcium binding protein A14)
- SCRIB (scribble planar cell polarity protein)
- SERPINE1 (serpin family E member 1)
- SHTN1 (shootin 1)
- SOX9 (SRY-box transcription factor 9)
- SP1 (Sp1 transcription factor)
- SPI1 (Spi-1 proto-oncogene)
- SRPX2 (sushi repeat containing protein X-linked 2)
- STAT5A (signal transducer and activator of transcription 5A)
- STK39 (serine/threonine kinase 39)
- SYDE1 (synapse defective Rho GTPase homolog 1)
- TEK (TEK receptor tyrosine kinase)
- TGFB2 (transforming growth factor beta 2)
- TGFBR3 (transforming growth factor beta receptor 3)
- THBS4 (thrombospondin 4)
- THY1 (Thy-1 cell surface antigen)
- TMEM201 (transmembrane protein 201)
- TNFRSF14 (TNF receptor superfamily member 14)
- TNFRSF18 (TNF receptor superfamily member 18)
- TNFSF18 (TNF superfamily member 18)
- TREM2 (triggering receptor expressed on myeloid cells 2)
- TRPV4 (transient receptor potential cation channel subfamily V member 4)
- VEGFA (vascular endothelial growth factor A)
- VEGFB (vascular endothelial growth factor B)
- VEGFD (vascular endothelial growth factor D)
- VIM (vimentin)
- VTN (vitronectin)
- WNK1 (WNK lysine deficient protein kinase 1)
- WNT5A (Wnt family member 5A)
- XG (Xg glycoprotein)
- ZNF580 (zinc finger protein 580)
- ZNF609 (zinc finger protein 609)
- ZP3 (zona pellucida glycoprotein 3)
